Relations of Homo sapiens HAUS6 in curated interaction databases, through Pathway Commons

HAUS6 interacts with AARSD1 (BioGRID) [PMID 33961781]; AMZ1 (BioGRID) [PMID 33961781]; ANKRD13A (BioGRID) [PMID 33961781]; APP (BioGRID) [PMID 21244100, 21832049]; ARFIP1 (BioGRID) [PMID 35271311]; ARL16 (BioGRID) [PMID 35844135]; AURKB (BioGRID) [PMID 31586073]; B2M (IntAct) [PMID 28169297]; B4GALT2 (BioGRID) [PMID 33961781]; BMAL1 (IntAct/BioGRID) [PMID 27173435]; C6orf141 (IntAct/BioGRID) [PMID 28514442, 33961781]; C9orf78 (BioGRID) [PMID 35241646]; CAVIN1 (IntAct/BioGRID) [PMID 27173435]; CCDC93 (IntAct/BioGRID) [PMID 27173435]; CCHCR1 (IntAct/BioGRID) [PMID 27173435]; CCNF (BioGRID) [PMID 36114006]; CCP110 (IntAct/BioGRID) [PMID 26638075]; CDC16 (IntAct/BioGRID) [PMID 28514442, 33961781]; CENPJ (IntAct/BioGRID) [PMID 26638075]; CEP104 (IntAct/BioGRID) [PMID 26638075]; CEP120 (IntAct/BioGRID) [PMID 26638075]; CEP128 (IntAct/BioGRID) [PMID 26638075]; CEP135 (IntAct/BioGRID) [PMID 26638075, 34079125]; CEP152 (IntAct/BioGRID) [PMID 26638075]; CEP162 (IntAct/BioGRID) [PMID 26638075].
HAUS6 interacts with CEP170 (IntAct/BioGRID) [PMID 26638075]; CEP290 (IntAct/BioGRID) [PMID 26638075]; CEP44 (IntAct/BioGRID) [PMID 26638075]; CEP63 (IntAct/BioGRID) [PMID 26638075]; CEP89 (IntAct/BioGRID) [PMID 26638075]; CFAP184 (BioGRID) [PMID 33961781]; CFTR (IntAct) [PMID 36012204]; CHCHD2 (BioGRID) [PMID 24981860]; CIAO2A (BioGRID) [PMID 33961781]; CIB2 (BioGRID) [PMID 33961781]; CIT (BioGRID) [PMID 31586073]; CLOCK (IntAct/BioGRID) [PMID 27173435]; CNOT9 (BioGRID) [PMID 29395067]; CNTRL (IntAct/BioGRID) [PMID 26638075]; CUL3 (BioGRID) [PMID 35563538]; D2HGDH (BioGRID) [PMID 33961781]; DCTN1 (IntAct/BioGRID) [PMID 26638075, 34079125]; DUSP16 (BioGRID) [PMID 33961781]; DZIP3 (IntAct/BioGRID) [PMID 27173435]; EEA1 (IntAct/BioGRID) [PMID 29568061]; EEF1AKMT3 (BioGRID) [PMID 33961781]; EGLN3 (BioGRID) [PMID 26972000]; ELAVL1 (BioGRID) [PMID 19322201]; EML3 (BioGRID) [PMID 30723163]; ENTR1 (BioGRID) [PMID 29395067].
HAUS6 interacts with EXOC4 (BioGRID) [PMID 24981860]; EZR (IntAct/BioGRID) [PMID 29568061]; FBF1 (IntAct/BioGRID) [PMID 26638075]; GBF1 (BioGRID) [PMID 31519766]; GIT2 (IntAct/BioGRID) [PMID 27173435]; GOLGA5 (IntAct/BioGRID) [PMID 27173435]; GRIPAP1 (IntAct/BioGRID) [PMID 27173435]; GUSBP5 (BioGRID) [PMID 33961781]; H1-0 (IntAct/BioGRID) [PMID 30021884]; H2BC26 (BioGRID) [PMID 24981860]; HAUS1 (IntAct/DIP/BioGRID) [PMID 19369198, 20360068, 23443559, 24981860, 25173975]; HAUS2 (IntAct/DIP/BioGRID) [PMID 19369198, 20360068, 23443559, 24981860, 25173975, 26496610]; HAUS3 (IntAct/DIP/BioGRID) [PMID 19369198, 20360068, 24981860, 25173975]; HAUS4 (IntAct/DIP/BioGRID) [PMID 19369198, 20360068, 24981860, 25173975]; HAUS5 (IntAct/DIP/BioGRID) [PMID 19369198, 20360068, 24981860, 25173975, 33961781]; HAUS7 (IntAct/DIP/BioGRID) [PMID 19369198, 20360068, 24981860, 25173975, 26186194, 28514442 and 1 more]; HAUS8 (IntAct/DIP/BioGRID) [PMID 19369198, 20360068, 24981860, 25173975]; HDAC1 (BioGRID) [PMID 34709266]; HERC2P9 (BioGRID) [PMID 33961781]; HMG20A (IntAct/BioGRID) [PMID 27173435]; HSCB (IntAct/BioGRID) [PMID 28380382]; IL13RA2 (BioGRID) [PMID 33961781]; IMMP1L (IntAct/BioGRID) [PMID 31617661]; IMMP2L (IntAct/BioGRID) [PMID 31617661]; INF2 (BioGRID) [PMID 33961781].
HAUS6 interacts with JUN (IntAct/BioGRID) [PMID 27173435]; KATNAL2 (IntAct) [PMID 26929214]; KDM1A (IntAct/BioGRID) [PMID 23455924, 27173435, 34079125, 34709266]; KIAA0753 (IntAct/BioGRID) [PMID 26638075]; KRT19 (BioGRID) [PMID 34079125]; KRT38 (BioGRID) [PMID 33961781]; LCA5 (IntAct/BioGRID) [PMID 26638075]; MAGEA9 (BioGRID) [PMID 33961781]; MAGEA9B (BioGRID) [PMID 33961781]; MAP2K2 (BioGRID) [PMID 33961781]; MAX (IntAct/BioGRID) [PMID 27173435]; MED4 (IntAct/BioGRID) [PMID 25281560]; MIB1 (BioGRID) [PMID 31462741]; MLF1 (IntAct/BioGRID) [PMID 26186194, 28514442, 33961781]; NAA11 (BioGRID) [PMID 33961781]; NAA40 (BioGRID) [PMID 33916271]; NCKAP5L (IntAct/BioGRID) [PMID 27173435]; NDC80 (BioGRID) [PMID 34079125]; NEDD1 (IntAct/DIP/BioGRID) [PMID 19369198]; NIN (IntAct/BioGRID) [PMID 26638075, 28718761]; NINL (IntAct/BioGRID) [PMID 26638075, 28718761]; NIPSNAP1 (IntAct/BioGRID) [PMID 26496610]; NLRX1 (IntAct/BioGRID) [PMID 21903422]; NPAS1 (IntAct/BioGRID) [PMID 28514442, 33961781]; NTRK1 (BioGRID) [PMID 25921289].
HAUS6 interacts with NUF2 (IntAct/BioGRID) [PMID 27173435]; ODF2 (IntAct/BioGRID) [PMID 26638075]; OFD1 (IntAct/BioGRID) [PMID 26638075]; OIP5 (IntAct/BioGRID) [PMID 27173435]; PARP2 (IntAct) [PMID 21812934]; PCM1 (IntAct/BioGRID) [PMID 24981860, 26638075, 34079125]; PHF21A (IntAct/BioGRID) [PMID 27173435, 34709266]; PHLDB3 (IntAct/BioGRID) [PMID 27173435]; PHLPP1 (BioGRID) [PMID 33397691]; PKN3 (IntAct/BioGRID) [PMID 27173435]; POC5 (IntAct/BioGRID) [PMID 26638075]; PRC1 (BioGRID) [PMID 31586073]; PRELID2 (BioGRID) [PMID 33961781]; PRKN (BioGRID) [PMID 35256949]; PSMD9 (IntAct/BioGRID) [PMID 27173435]; PTGES3L-AARSD1 (BioGRID) [PMID 33961781]; PUDP (BioGRID) [PMID 33961781]; QKI (BioGRID) [PMID 33961781]; RABGAP1L (IntAct/BioGRID) [PMID 27173435]; RABGEF1 (IntAct/BioGRID) [PMID 27173435]; RBM7 (IntAct/DIP/BioGRID) [PMID 19369198]; RCOR1 (IntAct/BioGRID) [PMID 27173435, 34709266]; RET (BioGRID) [PMID 24981860, 26638075, 34079125]; RICTOR (BioGRID) [PMID 35973513]; RNF10 (BioGRID) [PMID 33961781].
HAUS6 interacts with RNF43 (BioGRID) [PMID 34702444]; RPGRIP1 (IntAct/BioGRID) [PMID 26638075]; RPGRIP1L (IntAct/BioGRID) [PMID 26638075]; RPRD1A (IntAct/BioGRID) [PMID 27173435]; S100A2 (BioGRID) [PMID 33961781]; S100P (BioGRID) [PMID 33961781]; SASS6 (IntAct/BioGRID) [PMID 26638075]; SOHLH1 (BioGRID) [PMID 33961781]; SPICE1 (IntAct/BioGRID) [PMID 26638075]; SSX2IP (IntAct/BioGRID) [PMID 26638075]; STAU1 (BioGRID) [PMID 36232890]; SULT1C4 (BioGRID) [PMID 33961781]; SWSAP1 (IntAct) [PMID 31665741]; SYCE3 (BioGRID) [PMID 33961781]; TAF9 (IntAct) [PMID 20195357]; TFPT (IntAct/BioGRID) [PMID 27173435]; THAP11 (IntAct/BioGRID) [PMID 27173435]; TIPARP (BioGRID) [PMID 35439318]; TRIM37 (BioGRID) [PMID 32908313]; TRIM67 (BioGRID) [PMID 36215168]; TUBB (BioGRID) [PMID 33961781]; TUFT1 (IntAct/BioGRID) [PMID 27173435]; UPP1 (BioGRID) [PMID 33961781]; UVRAG (IntAct) [PMID 20562859]; VPS50 (IntAct/BioGRID) [PMID 27173435].
HAUS6 interacts with VPS51 (IntAct/BioGRID) [PMID 27173435]; VPS53 (IntAct/BioGRID) [PMID 27173435]; XPO1 (BioGRID) [PMID 26673895]; YBX3 (IntAct/DIP/BioGRID) [PMID 19369198]; YEATS4 (IntAct/BioGRID) [PMID 27173435]; ZC3H7A (BioGRID) [PMID 30995489]; ZRANB1 (BioGRID) [PMID 35944360]; ZSWIM7 (IntAct) [PMID 31665741].
HAUS6 is in a complex with HAUS1 (IntAct/CORUM) [PMID 14681455, 19427217, 30044976]; HAUS2 (IntAct/CORUM) [PMID 14681455, 19427217, 30044976]; HAUS3 (IntAct/CORUM) [PMID 14681455, 19427217, 30044976]; HAUS4 (IntAct) [PMID 14681455, 19427217, 30044976]; HAUS5 (IntAct/CORUM) [PMID 14681455, 19427217, 30044976]; HAUS7 (IntAct/CORUM) [PMID 14681455, 19427217, 30044976]; HAUS8 (IntAct/CORUM) [PMID 14681455, 19427217, 30044976].